Organism: Rattus norvegicus
Source: Gene Ontology annotations
Aspect: biological process
Evidence codes: IBA biological aspect of ancestor; IEA electronic annotation; IMP mutant phenotype; ISO sequence orthology; ISS sequence or structural similarity

Genes annotated directly (12):
- Dhx36 (DEAH-box helicase 36): involved in, ISS; IEA; ISO
- Hnrnpd (heterogeneous nuclear ribonucleoprotein D): involved in, IMP PMID:20805360
- Khsrp (KH-type splicing regulatory protein): involved in, ISS; ISO
- Nynrin (NYN domain and retroviral integrase containing): involved in, IBA
- Qki (QKI, KH domain containing RNA binding): acts upstream of or within, ISO
- Rbm24 (RNA binding motif protein 24): involved in, ISO
- Trim71 (tripartite motif containing 71): involved in, ISO
- Zc3h12a (zinc finger CCCH type containing 12A): involved in, ISS; IBA; IEA; ISO
- Zc3h12b (zinc finger CCCH-type containing 12B): involved in, IBA
- Zc3h12d (zinc finger CCCH type containing 12D): involved in, IBA; ISO
- Zfp36 (zinc finger protein 36): involved in, ISS; ISO
- Zfp36l1 (zinc finger protein 36, C3H type-like 1): involved in, ISS; ISO

Genes annotated directly: involved in, IEA; ISO (8):
Cpeb3, Mov10, Tardbp, Plekhn1, Dnd1, Rc3h1, Upf1, Zfp36l2

GO term: 3'-UTR-mediated mRNA destabilization
An mRNA destabilization process in which one or more RNA-binding proteins associate with the 3'-untranslated region (UTR) of an mRNA.
Identifier: GO:0061158
Parent terms: is a mRNA destabilization
